histone H4K20 monomethyltransferase activity
Xenopus laevis, Gene Ontology annotations

Catalysis of the reaction: L-lysyl20-[histone H4] + S-adenosyl-L-methionine = H+ + N6-methyl-L-lysyl20-[histone H4] + S-adenosyl-L-homocysteine. This reaction is the addition of a methyl group to the unmethylated lysine residue at position 20 of histone H4, producing histone H4K20me.

Identifier: GO:0140944
Synonyms: histone H4K20 monomethylation; histone lysine N-monomethyltransferase activity (H4-K20 specific)
Parent terms: is a histone H4K20 methyltransferase activity
Aspect: molecular function
Evidence codes: IEA electronic annotation

Genes annotated directly: enables, IEA (8):
kmt5b.L, kmt5c.S, kmt5a.S, prdm6.L, kmt5c.L, kmt5a.L, kmt5b.S, prdm6.S
